Organism: Homo sapiens
Source: Harmonizome dataset GO Cellular Component Annotations 2023
Set type: cellular component
Association: gene-cellular component associations from curated gene annotations
Measurement: association by literature curation

Genes (15):
- ACRBP (acrosin binding protein)
- CCDC136 (coiled-coil domain containing 136)
- EQTN (equatorin)
- FAM170B (family with sequence similarity 170 member B)
- IZUMO1 (izumo sperm-oocyte fusion 1)
- PCSK4 (proprotein convertase subtilisin/kexin type 4)
- RAB6A (RAB6A, member RAS oncogene family)
- SERPINA5 (serpin family A member 5)
- SPACA1 (sperm acrosome associated 1)
- SPACA3 (sperm acrosome associated 3)
- SPAM1 (sperm adhesion molecule 1)
- TEKT3 (tektin 3)
- TMEM190 (transmembrane protein 190)
- TMEM95 (transmembrane protein 95)
- VPS13B (vacuolar protein sorting 13 homolog B)

Gene set: acrosomal membrane
The membrane that surrounds the acrosomal lumen. The acrosome is a special type of lysosome in the head of a spermatozoon that contains acid hydrolases and is concerned with the breakdown of the outer membrane of the ovum during fertilization. (Gene Ontology, GO_0002080)
Link: http://amigo.geneontology.org/amigo/term/GO:0002080
